Joubert syndrome 33
Mus musculus, Alliance of Genome Resources disease annotations

A Joubert syndrome that has material basis in homozygous or compound heterozygous mutation in the PIBF1 gene on chromosome 13q21.

Identifier: DOID:0080279
Synonyms: JBTS33; PIBF1-RELATED CONDITION
Parent terms: is a Joubert syndrome
Evidence codes: IEA electronic annotation; TAS traceable author statement

Associated genes (1):
- Pibf1 (progesterone immunomodulatory binding factor 1): implicated, TAS PMID:40774570 | implicated via orthology, IEA based on PIBF1 (Hsa)
